Gene list: endosome to plasma membrane protein transport (GO:0099638)
Species: Drosophila melanogaster
Database: FlyEnrichr library GO Biological Process GeneRIF
Set type: genes linked to the term through PubMed papers that mention both

Genes (21):
- gzl (godzilla E3 ubiquitin protein ligase)
- shot (short stop)
- mys (myospheroid)
- Rab8 (Rab8)
- Lam (Lamin)
- Rab4 (Rab4)
- sky (skywalker)
- didum (dilute class unconventional myosin)
- POSH (Plenty of SH3s)
- Nost (Nostrin)
- numb (numb)
- Egfr (Epidermal growth factor receptor)
- Patronin (patronin)
- Cip4 (Cdc42-interacting protein 4)
- wash (washout)
- Tak1 (TGF-beta activated kinase 1)
- trpl (transient receptor potential-like)
- Rab11 (Rab11)
- serp (serpentine)
- Snap29 (Synaptosomal-associated protein 29kDa)
- crb (crumbs)
